Organism: Salmonella enterica Typhimurium LT2
Source: iModulonDB, dataset core
Method: independent component analysis of an RNA expression compendium
Expression variance explained: 0.33%

Member genes:
- STM0056: putative oxalacetate decarboxylase, subunit gamma [Energy production and conversion]
- STM0057: putative citrate-sodium symport [Intracellular trafficking, secretion, and vesicular transport]
- citC2 (STM0058): putative citrate lyase synthetase [Coenzyme transport and metabolism]
- citD2 (STM0059): putative citrate lyase acyl carrier protein, gamma chain [Energy production and conversion]
- citE2 (STM0060): putative citrate lyase beta chain, acyl lyase subunit [Carbohydrate transport and metabolism]
- citF2 (STM0061): putative citrate lyase alpha chain [Energy production and conversion]
- citX2 (STM0062): putative cytoplasmic protein [Coenzyme transport and metabolism]
- citT (STM0618): DASS family, citrate:succinate transport (antiport) protein [Inorganic ion transport and metabolism]
- citG (STM0619): putative modifier of citrate lyase protein [Nucleotide transport and metabolism]
- citX (STM0620): putative cytoplasmic protein [Coenzyme transport and metabolism]
- citF (STM0621): citrate lyase alpha chain [Coenzyme transport and metabolism]
- citE (STM0622): citrate lyase beta chain (acyl lyase subunit) [Carbohydrate transport and metabolism]
- citD (STM0623): citrate lyase acyl carrier protein (gamma chain) [Energy production and conversion]
- citC (STM0624): citrate lyase synthetase (citrate (pro-3S)-lyase ligase [Coenzyme transport and metabolism]
- rfaD (STM3710): ADP-L-glycero-D-mannoheptose-6-epimerase [Nucleotide transport and metabolism]
- STM4510: putative aspartate racemase [Carbohydrate transport and metabolism]
- iadA (STM4512): isoaspartyl dipeptidase [Amino acid transport and metabolism]
- yjiG (STM4513): putative permease [Function unknown]

iModulon: dpiA iModulon
Regulator: dpiA
Category: Uncharacterized
Overlap with the known regulon: precision 60%, recall 33%
